Heparin-induced thrombocytopenia
Homo sapiens, Enrichr library DisGeNET

Set type: genes associated with a disease
Resource: https://www.disgenet.org

Genes (20):
APOH BAP1 BCL2 CDKN1B CIB1 F3 F5 FCGR2A GP6 GPR65 HLA-DRA IGH MYC PBRM1 PF4 PTPRJ SELP SETD2 SYVN1 TP53
